Organism: Saccharomyces cerevisiae S288C
Source: Saccharomyces Genome Database phenotype annotations

Genes whose perturbation gives this phenotype (269):
- AAT2: null, systematic mutation set, high sensitivity PMID:32601343
- ADA2: null, systematic mutation set, low sensitivity PMID:32601343
- ADK1: null, systematic mutation set, medium sensitivity PMID:32601343
- AGP2: null, systematic mutation set, low sensitivity PMID:32601343
- AIM22: null, systematic mutation set, low sensitivity PMID:32601343
- ALF1: null, systematic mutation set, low sensitivity PMID:32601343
- ALO1: null, systematic mutation set, low sensitivity PMID:32601343
- ARD1: null, systematic mutation set, low sensitivity PMID:32601343
- ARO1 (pentafunctional protein ARO1p): null, systematic mutation set, high sensitivity PMID:32601343
- ARO2: null, systematic mutation set, high sensitivity PMID:32601343
- ARP6: null, systematic mutation set, high sensitivity PMID:32601343
- ARP8: null, systematic mutation set, low sensitivity PMID:32601343
- ATG14 (Atg14p): null, systematic mutation set, low sensitivity PMID:32601343
- ATG17: null, systematic mutation set, medium sensitivity PMID:32601343
- ATG21: null, systematic mutation set, low sensitivity PMID:32601343
- ATP1: null, systematic mutation set, medium sensitivity PMID:32601343
- ATP23 (putative metalloprotease): null, systematic mutation set, low sensitivity PMID:32601343
- ATR1: null, systematic mutation set, low sensitivity PMID:32601343
- AVL9: null, systematic mutation set, medium sensitivity PMID:32601343
- BAP2: null, systematic mutation set, medium sensitivity PMID:32601343
- BCK1: null, systematic mutation set, low sensitivity PMID:32601343
- BEM1: null, systematic mutation set, medium sensitivity PMID:32601343
- BRE5: null, systematic mutation set, low sensitivity PMID:32601343
- BRO1: null, systematic mutation set, low sensitivity PMID:32601343
- BUB1: null, systematic mutation set, low sensitivity PMID:32601343
- CAX4: null, systematic mutation set, high sensitivity PMID:32601343
- CBF1 (Cbf1p): null, systematic mutation set, medium sensitivity PMID:32601343
- CCR4: null, systematic mutation set, medium sensitivity PMID:32601343
- CHO2: null, systematic mutation set, low sensitivity PMID:32601343
- CHS5: null, systematic mutation set, high sensitivity PMID:32601343
- CIK1: null, systematic mutation set, low sensitivity PMID:32601343
- CIN1 (Cin1p): null, systematic mutation set, high sensitivity PMID:32601343
- CIN2: null, systematic mutation set, high sensitivity PMID:32601343
- CIN4: null, systematic mutation set, medium sensitivity PMID:32601343
- CKB1: null, systematic mutation set, low sensitivity PMID:32601343
- CLA4: null, systematic mutation set, low sensitivity PMID:32601343
- CLC1: null, systematic mutation set, high sensitivity PMID:32601343
- COG5: null, systematic mutation set, low sensitivity PMID:32601343
- COG6: null, systematic mutation set, low sensitivity PMID:32601343
- CSF1: null, systematic mutation set, medium sensitivity PMID:32601343
- CTF18 (Ctf18p): null, systematic mutation set, low sensitivity PMID:32601343
- CTF4: null, systematic mutation set, low sensitivity PMID:32601343
- CTF8: null, systematic mutation set, low sensitivity PMID:32601343
- CTK3: null, systematic mutation set, high sensitivity PMID:32601343
- CUE1: null, systematic mutation set, low sensitivity PMID:32601343
- CYS4: null, systematic mutation set, high sensitivity PMID:32601343
- DBF2: null, systematic mutation set, low sensitivity PMID:32601343
- DDE1: null, systematic mutation set, high sensitivity PMID:32601343
- DEF1: null, systematic mutation set, low sensitivity PMID:32601343
- DEP1: null, systematic mutation set, low sensitivity PMID:32601343
- DFG16: null, systematic mutation set, low sensitivity PMID:32601343
- DFG5: null, systematic mutation set, low sensitivity PMID:32601343
- DHH1: null, systematic mutation set, medium sensitivity PMID:32601343
- DIA2: null, systematic mutation set, low sensitivity PMID:32601343
- DRS2: null, systematic mutation set, high sensitivity PMID:32601343
- EAF1 (Eaf1p): null, systematic mutation set, medium sensitivity PMID:32601343
- EAP1: null, systematic mutation set, low sensitivity PMID:32601343
- EMC2: null, systematic mutation set, low sensitivity PMID:32601343
- ENV9: null, systematic mutation set, medium sensitivity PMID:32601343
- EOS1: null, systematic mutation set, high sensitivity PMID:32601343
- ERG2: null, systematic mutation set, high sensitivity PMID:32601343
- ERG24: null, systematic mutation set, high sensitivity PMID:32601343
- ERG28: null, systematic mutation set, high sensitivity PMID:32601343
- ERG3 (C-5 sterol desaturase): null, systematic mutation set, medium sensitivity PMID:32601343
- ERG4: null, systematic mutation set, high sensitivity PMID:32601343
- ERG5: null, systematic mutation set, high sensitivity PMID:32601343
- ERG6: null, systematic mutation set, high sensitivity PMID:32601343
- EST3: null, systematic mutation set, low sensitivity PMID:32601343
- ETR1: null, systematic mutation set, low sensitivity PMID:32601343
- FEN2: null, systematic mutation set, high sensitivity PMID:32601343
- FIS1: null, systematic mutation set, low sensitivity PMID:32601343
- FPS1: null, systematic mutation set, low sensitivity PMID:32601343
- FYV5: null, systematic mutation set, medium sensitivity PMID:32601343
- FYV6: null, systematic mutation set, medium sensitivity PMID:32601343
- FZO1 (mitofusin): null, systematic mutation set, high sensitivity PMID:32601343
- GAL11: null, systematic mutation set, low sensitivity PMID:32601343
- GAL83: null, systematic mutation set, low sensitivity PMID:32601343
- GAS1: null, systematic mutation set, low sensitivity PMID:32601343
- GCN5 (histone acetyltransferase GCN5): null, systematic mutation set, low sensitivity PMID:32601343
- GCV3: null, systematic mutation set, low sensitivity PMID:32601343
- GEM1: null, systematic mutation set, low sensitivity PMID:32601343
- GEP4: null, systematic mutation set, low sensitivity PMID:32601343
- GIM4: null, systematic mutation set, medium sensitivity PMID:32601343
- GLN3: null, systematic mutation set, low sensitivity PMID:32601343
- GLY1: null, systematic mutation set, low sensitivity PMID:32601343
- GND1: null, systematic mutation set, medium sensitivity PMID:32601343
- GPP1: null, systematic mutation set, low sensitivity PMID:32601343
- GSF2: null, systematic mutation set, low sensitivity PMID:32601343
- GSH1 (glutamate--cysteine ligase): null, systematic mutation set, medium sensitivity PMID:32601343
- GSH2 (glutathione synthase): null, systematic mutation set, low sensitivity PMID:32601343
- HOF1 (formin-binding protein HOF1): null, systematic mutation set, low sensitivity PMID:32601343
- HOM2: null, systematic mutation set, high sensitivity PMID:32601343
- HOM3 (aspartate kinase): null, systematic mutation set, high sensitivity PMID:32601343
- HOM6: null, systematic mutation set, medium sensitivity PMID:32601343
- HOS2: null, systematic mutation set, low sensitivity PMID:32601343
- HSE1: null, systematic mutation set, low sensitivity PMID:32601343
- HSP150: null, systematic mutation set, low sensitivity PMID:32601343
- HTD2: null, systematic mutation set, low sensitivity PMID:32601343
- HTZ1: null, systematic mutation set, high sensitivity PMID:32601343
- ICS3 (Ics3p): null, systematic mutation set, low sensitivity PMID:32601343
- ILM1: null, systematic mutation set, low sensitivity PMID:32601343
- ILV1: null, systematic mutation set, high sensitivity PMID:32601343
- LOA1: null, systematic mutation set, medium sensitivity PMID:32601343
- LSM6: null, systematic mutation set, low sensitivity PMID:32601343
- LSM7: null, systematic mutation set, low sensitivity PMID:32601343
- LST4: null, systematic mutation set, medium sensitivity PMID:32601343
- MCT1: null, systematic mutation set, low sensitivity PMID:32601343
- MDM10: null, systematic mutation set, high sensitivity PMID:32601343
- MDM12: null, systematic mutation set, high sensitivity PMID:32601343
- MDM31: null, systematic mutation set, medium sensitivity PMID:32601343
- MED2: null, systematic mutation set, medium sensitivity PMID:32601343
- MET7: null, systematic mutation set, low sensitivity PMID:32601343
- MGA2: null, systematic mutation set, high sensitivity PMID:32601343
- MMM1: null, systematic mutation set, medium sensitivity PMID:32601343
- MMS22 (Mms22p): null, systematic mutation set, low sensitivity PMID:32601343
- MOG1: null, systematic mutation set, low sensitivity PMID:32601343
- MRF1: null, systematic mutation set, high sensitivity PMID:32601343
- MRPL15 (mitochondrial 54S ribosomal protein mL57 MRPL15): null, systematic mutation set, medium sensitivity PMID:32601343
- MRPL17: null, systematic mutation set, low sensitivity PMID:32601343
- MRPL22 (mitochondrial 54S ribosomal protein uL22m MRPL22): null, systematic mutation set, low sensitivity PMID:32601343
- MRPS9: null, systematic mutation set, high sensitivity PMID:32601343
- MRS4 (Fe(2+) transporter): null, systematic mutation set, low sensitivity PMID:32601343
- MRX14: null, systematic mutation set, low sensitivity PMID:32601343
- MSH1: null, systematic mutation set, medium sensitivity PMID:32601343
- MSH2: null, systematic mutation set, low sensitivity PMID:32601343
- MSR1: null, systematic mutation set, low sensitivity PMID:32601343
- MTC7: null, systematic mutation set, low sensitivity PMID:32601343
- NBP2: null, systematic mutation set, low sensitivity PMID:32601343
- NEM1: null, systematic mutation set, low sensitivity PMID:32601343
- NPL3: null, systematic mutation set, medium sensitivity PMID:32601343
- OCA4: null, systematic mutation set, low sensitivity PMID:32601343
- OPI3: null, systematic mutation set, medium sensitivity PMID:32601343
- OPT1: null, systematic mutation set, low sensitivity PMID:32601343
- OYE2: null, systematic mutation set, low sensitivity PMID:32601343
- PAC10: null, systematic mutation set, high sensitivity PMID:32601343
- PAC2: null, systematic mutation set, high sensitivity PMID:32601343
- PAT1: null, systematic mutation set, low sensitivity PMID:32601343
- PDR1: null, systematic mutation set, low sensitivity PMID:32601343
- PDR5: null, systematic mutation set, high sensitivity PMID:32601343
- PDX3 (pyridoxamine-phosphate oxidase PDX3): null, systematic mutation set, low sensitivity PMID:32601343
- PEX5 (Pex5p): null, systematic mutation set, low sensitivity PMID:32601343
- PEX6: null, systematic mutation set, low sensitivity PMID:32601343
- PHB1: null, systematic mutation set, low sensitivity PMID:32601343
- PHB2: null, systematic mutation set, low sensitivity PMID:32601343
- PHO23 (Pho23p): null, systematic mutation set, low sensitivity PMID:32601343
- PHO4: null, systematic mutation set, low sensitivity PMID:32601343
- PHO85: null, systematic mutation set, low sensitivity PMID:32601343
- PHO86: null, systematic mutation set, high sensitivity PMID:32601343
- POL32 (DNA polymerase delta subunit POL32): null, systematic mutation set, low sensitivity PMID:32601343
- POP2: null, systematic mutation set, medium sensitivity PMID:32601343
- PPE1: null, systematic mutation set, low sensitivity PMID:32601343
- PPT2 (holo-): null, systematic mutation set, low sensitivity PMID:32601343
- PRO1: null, systematic mutation set, high sensitivity PMID:32601343
- PRS3: null, systematic mutation set, medium sensitivity PMID:32601343
- PSY4 (Psy4p): null, systematic mutation set, medium sensitivity PMID:32601343
- PTC1: null, systematic mutation set, medium sensitivity PMID:32601343
- PTR2: null, systematic mutation set, low sensitivity PMID:32601343
- QRI5 (mitochondrial 37S ribosomal protein mS38 QRI5): null, systematic mutation set, medium sensitivity PMID:32601343
- RAM1 (protein farnesyltransferase): null, systematic mutation set, medium sensitivity PMID:32601343
- RCY1: null, systematic mutation set, high sensitivity PMID:32601343
- REF2: null, systematic mutation set, high sensitivity PMID:32601343
- REG1: null, systematic mutation set, medium sensitivity PMID:32601343
- RIM1: null, systematic mutation set, medium sensitivity PMID:32601343
- RIM101 (alkaline-responsive transcriptional regulator RIM101): null, systematic mutation set, medium sensitivity PMID:32601343
- RIM13 (Rim13p): null, systematic mutation set, high sensitivity PMID:32601343
- RIM20: null, systematic mutation set, low sensitivity PMID:32601343
- RIM21: null, systematic mutation set, low sensitivity PMID:32601343
- RIM8: null, systematic mutation set, low sensitivity PMID:32601343
- RIM9: null, systematic mutation set, high sensitivity PMID:32601343
- RNR4: null, systematic mutation set, high sensitivity PMID:32601343
- ROX1: null, systematic mutation set, medium sensitivity PMID:32601343
- RPB4: null, systematic mutation set, medium sensitivity PMID:32601343
- RPB9: null, systematic mutation set, medium sensitivity PMID:32601343
- RPD3: null, systematic mutation set, low sensitivity PMID:32601343
- RPE1 (ribulose-phosphate 3-epimerase RPE1): null, systematic mutation set, low sensitivity PMID:32601343
- RPL1B: null, systematic mutation set, low sensitivity PMID:32601343
- RPN10: null, systematic mutation set, low sensitivity PMID:32601343
- RPS9B (40S ribosomal protein uS4 RPS9B): null, systematic mutation set, low sensitivity PMID:32601343
- RRM3: null, systematic mutation set, low sensitivity PMID:32601343
- RSC2: null, systematic mutation set, low sensitivity PMID:32601343
- RSM22: null, systematic mutation set, high sensitivity PMID:32601343
- RSM27 (mitochondrial 37S ribosomal protein mS33 RSM27): null, systematic mutation set, low sensitivity PMID:32601343
- RTC6: null, systematic mutation set, medium sensitivity PMID:32601343
- RTG1: null, systematic mutation set, low sensitivity PMID:32601343
- RTG2: null, systematic mutation set, medium sensitivity PMID:32601343
- RTG3: null, systematic mutation set, low sensitivity PMID:32601343
- RTT109: null, systematic mutation set, low sensitivity PMID:32601343
- RUD3: null, systematic mutation set, high sensitivity PMID:32601343
- RXT2: null, systematic mutation set, low sensitivity PMID:32601343
- SAC3: null, systematic mutation set, medium sensitivity PMID:32601343
- SAC7: null, systematic mutation set, low sensitivity PMID:32601343
- SAM37: null, systematic mutation set, low sensitivity PMID:32601343
- SAP30: null, systematic mutation set, low sensitivity PMID:32601343
- SBP1: null, systematic mutation set, low sensitivity PMID:32601343
- SEC66: null, systematic mutation set, medium sensitivity PMID:32601343
- SER1: null, systematic mutation set, low sensitivity PMID:32601343
- SER2: null, systematic mutation set, low sensitivity PMID:32601343
- SET3: null, systematic mutation set, low sensitivity PMID:32601343
- SIC1: null, systematic mutation set, low sensitivity PMID:32601343
- SIF2: null, systematic mutation set, low sensitivity PMID:32601343
- SIN3: null, systematic mutation set, medium sensitivity PMID:32601343
- SIT4: null, systematic mutation set, medium sensitivity PMID:32601343
- SIW14 (putative tyrosine protein phosphatase SIW14): null, systematic mutation set, low sensitivity PMID:32601343
- SLT2: null, systematic mutation set, medium sensitivity PMID:32601343
- SLX9: null, systematic mutation set, low sensitivity PMID:32601343
- SMI1: null, systematic mutation set, high sensitivity PMID:32601343
- SND3 (Snd3p): null, systematic mutation set, medium sensitivity PMID:32601343
- SNF12: null, systematic mutation set, low sensitivity PMID:32601343
- SNF7: null, systematic mutation set, medium sensitivity PMID:32601343
- SNF8: null, systematic mutation set, high sensitivity PMID:32601343
- SNT1: null, systematic mutation set, low sensitivity PMID:32601343
- SOD1: null, systematic mutation set, high sensitivity PMID:32601343
- SOD2: null, systematic mutation set, medium sensitivity PMID:32601343
- SPO21: null, systematic mutation set, low sensitivity PMID:32601343
- SPO7: null, systematic mutation set, low sensitivity PMID:32601343
- SPT20: null, systematic mutation set, low sensitivity PMID:32601343
- SPT21: null, systematic mutation set, low sensitivity PMID:32601343
- SPT3: null, systematic mutation set, low sensitivity PMID:32601343
- SPT4: null, systematic mutation set, medium sensitivity PMID:32601343
- SRB2: null, systematic mutation set, low sensitivity PMID:32601343
- SRB8: null, systematic mutation set, low sensitivity PMID:32601343
- SSD1: null, systematic mutation set, low sensitivity PMID:32601343
- SSN8: null, systematic mutation set, low sensitivity PMID:32601343
- STO1: null, systematic mutation set, low sensitivity PMID:32601343
- STP22: null, systematic mutation set, medium sensitivity PMID:32601343
- SWC3 (Swc3p): null, systematic mutation set, high sensitivity PMID:32601343
- SWC5: null, systematic mutation set, high sensitivity PMID:32601343
- SWF1: null, systematic mutation set, high sensitivity PMID:32601343
- SWI3: null, systematic mutation set, medium sensitivity PMID:32601343
- SWR1: null, systematic mutation set, high sensitivity PMID:32601343
- TAF14 (TATA-binding protein-associated factor TAF14): null, systematic mutation set, high sensitivity PMID:32601343
- TDA3: null, systematic mutation set, low sensitivity PMID:32601343
- TED1: null, systematic mutation set, medium sensitivity PMID:32601343
- THR1: null, systematic mutation set, high sensitivity PMID:32601343
- THR4: null, systematic mutation set, high sensitivity PMID:32601343
- TOM5: null, systematic mutation set, low sensitivity PMID:32601343
- TOM7: null, systematic mutation set, medium sensitivity PMID:32601343
- TRM9: null, systematic mutation set, low sensitivity PMID:32601343
- TRP4: null, systematic mutation set, low sensitivity PMID:32601343
- TUB3: null, systematic mutation set, high sensitivity PMID:32601343
- TYR1: null, systematic mutation set, high sensitivity PMID:32601343
- UBP6 (ubiquitin-specific protease UBP6): null, systematic mutation set, low sensitivity PMID:32601343
- UBX2 (Ubx2p): null, systematic mutation set, low sensitivity PMID:32601343
- UFD2: null, systematic mutation set, low sensitivity PMID:32601343
- UME6 (DNA-binding transcriptional regulator UME6): null, systematic mutation set, high sensitivity PMID:32601343
- URE2: null, systematic mutation set, medium sensitivity PMID:32601343
- VMA10: null, systematic mutation set, medium sensitivity PMID:32601343
- VMA13: null, systematic mutation set, medium sensitivity PMID:32601343
- VMA2: null, systematic mutation set, medium sensitivity PMID:32601343
- VMA21 (Vma21p): null, systematic mutation set, low sensitivity PMID:32601343
- VMA22: null, systematic mutation set, low sensitivity PMID:32601343
- VMA5: null, systematic mutation set, low sensitivity PMID:32601343
- VPH2: null, systematic mutation set, low sensitivity PMID:32601343
- VPS20: null, systematic mutation set, medium sensitivity PMID:32601343
- VPS25: null, systematic mutation set, high sensitivity PMID:32601343
- VPS36: null, systematic mutation set, medium sensitivity PMID:32601343
- VPS45 (Vps45p): null, systematic mutation set, medium sensitivity PMID:32601343
- VPS54: null, systematic mutation set, low sensitivity PMID:32601343
- VPS71: null, systematic mutation set, high sensitivity PMID:32601343
- VPS72: null, systematic mutation set, high sensitivity PMID:32601343
- XRS2: null, systematic mutation set, low sensitivity PMID:32601343
- YAF9 (YEATS domain-containing protein YAF9): null, systematic mutation set, high sensitivity PMID:32601343
- YDJ1: null, systematic mutation set, low sensitivity PMID:32601343
- YGR122W: null, systematic mutation set, medium sensitivity PMID:32601343
- YHI9 (Yhi9p): null, systematic mutation set, high sensitivity PMID:32601343
- YHM2 (Yhm2p): null, systematic mutation set, low sensitivity PMID:32601343
- YKR041W: null, systematic mutation set, high sensitivity PMID:32601343
- YME1 (i-AAA protease YME1): null, systematic mutation set, high sensitivity PMID:32601343
- YPK1: null, systematic mutation set, high sensitivity PMID:32601343

Phenotype: resistance to chemicals: decreased (bis(S-citronellalthiosemicarbazonato)nickel(II))
Parent terms: is a resistance to chemicals: decreased
